GO term: regulation of insulin secretion
Species: Xenopus laevis
Database: Gene Ontology annotations
Description: Any process that modulates the frequency, rate or extent of the regulated release of insulin.
Identifier: GO:0050796
Parent terms: is a regulation of protein secretion; is a regulation of peptide hormone secretion
Regulates: regulates insulin secretion
Child terms with annotated genes: positive regulation of insulin secretion (3); negative regulation of insulin secretion (1)
Aspect: biological process
Evidence codes: IEA electronic annotation; ISS sequence or structural similarity

Genes annotated directly (4):
- gip.L (gastric inhibitory polypeptide L homeolog): acts upstream of or within, IEA
- gip.S (gastric inhibitory polypeptide S homeolog): acts upstream of or within, IEA
- syt7.L (synaptotagmin 7 L homeolog): acts upstream of or within, IEA
- tfap2b.L (transcription factor AP-2 beta L homeolog): acts upstream of or within, ISS

Further genes annotated to more specific terms (4):
- foxo1.L (forkhead box O1 L homeolog)
- adcy8.L (adenylate cyclase 8 (brain) L homeolog)
- adcy8.S (adenylate cyclase 8 (brain) S homeolog)
- gck.L (glucokinase (hexokinase 4) L homeolog)
